Organism: Homo sapiens
Source: Enrichr library DisGeNET
Set type: genes associated with a disease
Resource: https://www.disgenet.org

Genes (9):
ANO10, CASR, CFTR, CPA1, CTRC, DMGDH, PRSS1, PRSS2, SPINK1

Gene set: Abnormal enzyme/coenzyme activity
